Organism: Mus musculus
Source: TFLink, small-scale evidence

Targets (1):
- Ppp1r1b (protein phosphatase 1, regulatory inhibitor subunit 1B): inferred by curator [TRRUST]; PMID 29087512, 15269172

Transcription factor: Gsx2 (GS homeobox 2)
